# regulation of male germ cell proliferation (GO:2000254)

Organism: Mus musculus
Source: miEAA, GO Annotations indirect mature

microRNAs (1):
mmu-miR-666-3p
